Organism: Homo sapiens
Source: Enrichr library PFOCR Pathways 2023
Set type: genes read from a pathway figure of a published paper
Resource: https://pfocr.wikipathways.org/

Genes (9):
CARD9, RELB, RAF1, EGR3, MALT1, EGR2, IL1B, NLRP3, TNF

Gene set: PMC4480235 F2
Study: PMC4480235
